# Self-reported systemic lupus erythematosis (sle) 20002 1381

Organism: Homo sapiens
Source: Enrichr library UK Biobank GWAS v1
Set type: genes mapped to variants associated with a trait
Resource: https://www.ukbiobank.ac.uk/tag/gwas/

Genes (13):
- C2 (complement C2)
- PSORS1C2 (psoriasis susceptibility 1 candidate 2)
- ABT1 (activator of basal transcription 1)
- TRIM31 (tripartite motif containing 31)
- SCAND3 (SCAN domain containing 3)
- OR14J1 (olfactory receptor family 14 subfamily J member 1)
- HLA-DQA1 (major histocompatibility complex, class II, DQ alpha 1)
- ZKSCAN8 (zinc finger with KRAB and SCAN domains 8)
- POM121L2 (POM121 transmembrane nucleoporin like 2)
- C6orf15 (chromosome 6 open reading frame 15)
- H3C3 (H3 clustered histone 3)
- HLA-DQB1 (major histocompatibility complex, class II, DQ beta 1)
- COL11A2 (collagen type XI alpha 2 chain)
